Organism: Homo sapiens
Source: ChEA3 tissue library, muscle
Content: genes co-expressed with the factor in samples of this tissue

Co-expressed genes (300):
A2ML1, CERS3, MUC15, LAMB4, AADACL2, ABCA12, TMPRSS15, DOCK11P1, PCDH11Y, TRPM1, CYP2B6, SLC22A11, WDR87, ANXA13, ABC7-42418200C9.1, PIK3C2G, DCDC1, ABCC13, ORC4, ADAMTSL3, ZNF788P, FAM135B, SULT1B1, PCDH11X, GOLGA6L22,
ASB3, SPINK9, DNAAF1, MAB21L4, ZNF793, ZKSCAN3, C4orf36, KPNA5, TBC1D8B, ODF2L, GNRHR2, GABRG3, CFAP54, BLOC1S6, SFTPB, CPB1, TMEM212, EFCAB3, RASEF, ATP9B, MOBP, ATP5MGL, WDPCP, TMEM45A, MC2R,
SLC19A4P, MORC4, MYT1L, NIBAN3, FAM228B, HERC2P8, PARP15, FAM9B, FTO, FRK, FSIP2, TCAF2, HERC2P5, MIPOL1, RP11-455G16.1, FAM241A, GFI1B, SACK1F, TBC1D32, CCDC90B, CYSLTR1, ASTN2, KLRD1, OPHN1, CYP2C9,
HTN1, OFCC1, SPEF2, MAB21L3, PPIAL4G, FAM221A, SIAH3, GLIPR1L2, AC008072.1, AL023806.1, CDKL5, RP11-153M7.3, CA5A, ZDHHC15, KIF6, AC073065.3, OR11A1, IDO2, SLC35E3, RP11-307A17.2, INTU, IYD, ZNF665, KIAA1328, PCDHA4,
DZANK1, MTRFR, ZFP14, RP11-226E21.4, CYP27C1, C12orf60, POU2AF1, SLC27A5, ANKRD36BP2, RPAP2, GRAMD4P3, REXO1L1P, EFCAB6, PRDM7, SERTAD4BP, CSMD3, CCDC30, HHLA1, NOS2P3, ZNF506, GALR1, ZSCAN30, AC068044.1, RP11-111M22.2, ZNF471,
CFAP69, PDE6A, CCDC122, RP11-10O17.1, ZNF519, IGFL4, OR7D2, SFT2D2, TSLIG3C, ACSM2A, HYDIN, ACBD7, KYNU, ADGRF1, NPFFR1, POTEC, ZNF716, AC008132.13, ANKRD20A3P, CCDC125, RP11-74M13.4, TDRD15, EYS, TPK1, PLA2G4D,
RDH16, PIWIL1, ZNF347, ZBTB8B, AMER2, RP11-402K9.1, SLC9A4, HTN3, CYP3A5, SRD5A1, EDAR, LCLAT1, STK33, NOPCHAP1, SKINT1L, SLC22A25, UNC80, PACRGL, NME7, XRCC2, ZNF37BP, CCDC169, SLCO1A2, VN1R7P, MGAT4C,
FAM110D, KIR3DX1, PSG6, PGBD2, MTCO1P1, USP17L11, ZNF670-ZNF695, KIAA2012, TEX9, SUCLG2P4, INO80C, WHAMMP2, REDIC1, LRRC57, DNM1P46, POU2F3, GPR12, RP5-1000K24.2, GSTO2, C1orf141, KLF8, CDH7, RP11-536C10.3, CYP4F8, ARHGAP42P5,
TCTN1, CHRNA7, RFX4, SLFN12L, ZNF493, FAM47E, ZNG1F, TCP10L3, C4BPB, CDC27P3, RP11-407P18.1, OLA1P3, SIGLEC8, SEMG2, RP11-153I24.5, IL5RA, AXDND1, XKR9, SSTR2, LDHAL6CP, LILRA2, CCDC148, PATE4, ROCK1P1, MROH2B,
GYG2P1, FOXD4L5, SPATA6L, RP11-526D8.7, TMCO5A, CYB5R4, THUMPD1, ZNF713, UTS2B, OR4A14P, ZNF585A, ANKRD20A8P, STPG2, RP11-749H20.3, ZNF585B, SRRM4, TMEM239, PGM5P2, SLC44A3-AS1, AC008565.1, KMO, GRIN2B, KCNV1, KSR2, STK3,
MMS22L, EFHC1, TRAPPC3L, CDC27P1, ABCA13, TEX13C, SHC4, SCD5, DNAH6, ADAM29, MGAT4D, FAM227A, ALG11, RP11-241F15.3, LUZP2, AC105342.1, PON3, NXNL2, DELEC1, WTIP, PCSK5, CLN5, HLA-DQA1, SLC26A8, CTD-2311M21.2,
ARHGAP42P4, EXD1, TPTE2P2, GPALPP1, GSG1, ADH4, HSF5, IQCF3, RP11-308D16.2, AC009299.4, AC005281.1, HELB, TPH2, MORC1, FBXO24, RILPL2, GABRG1, OPRM1, CRYBB2P1, RGSL1, CNGB3, FBXO48, UGT2A1, ST8SIA3, DNAH7

Transcription factor: ELF5 (E74 like ETS transcription factor 5)
